ZBTB17 (zinc finger and BTB domain containing 17) (part 1 of 3)
Homo sapiens, TFLink, small- and large-scale evidence

Targets (9452):
CDC25A, CUTC, PTCH1, TMEM145, CNOT2, DQX1, CHAF1B, SRRM3, EPHX2, SIRPB1, EYA3, IMPA2, TLCD3A, CLSTN2, GPR35, MYO1C, PRR13, ZNF614, ADAT3, CA2, ZNF236, B4GALT5, RAI14, THOC1, ZNF467,
RPL22L1, ACAP1, KLHL28, KLK13, SLC68A1, CRYBG2, FTL, ATP2B4, WDR38, KCTD10, ARC, ENO3, LENG8, GPRC5A, WNT2B, TMEM177, PTCD1, FBXO2, TMEM38A, SKIL, FBXL17, LRRC1, H2AZ1, TIMM50, PHF20,
WDR35, TIPARP, TENM2, DENND6A, TRADD, CST3, KGD4, GTF2A1, NHEJ1, LINC02694, BAIAP2, LMO2, NUDT6, STK3, IVD, CEP135, DOT1L, SYT4, TSLIG3C, PTGR2, NUP62, UBAP2, NR2F6, RALA, WDR74,
RRP36, SIRT5, H2AC6, OSCAR, SHQ1, PTPN14, TRAJ7, DELE1, FAM120AOS, CSGALNACT2, UBA2, MYCL, KCTD11, SLC43A2, RTKN, C11orf68, TMED7, CDH20, IGF2BP3, MYPN, DPYD, CD2AP, CCND3, ZNF652, ACOX2,
ANP32A, DALRD3, WDR81, ZNF805, POU6F1, ZNF112, PXMP4, TBC1D14, MAFG, SLC13A4, BSCL2, KIF27, NRSN2, YIF1B, LRRK2, SF3A3, GPER1, HNRNPL, EXOC3, WDR55, RRS1, RGS10, IFFO2, ADAT1, S100A2,
PTMS, WDR46, ARL6IP6, FN1, SCAND1, SEPTIN5, PARD6B, SPINT1, ADAMTS10, TDRD7, TK1, EVI5L, CYBC1, OGT, UQCC3, TMEM170A, FRA10AC1, EMC3, TMIGD2, SACS, ELOC, SLC8B1, RIMS2, SNRNP40, SRFBP1,
MYCBP2, DLEU1, TMEM200C, MED9, LMLN, KCTD17, SYT17, RB1, FAM133B, JUNB, NDUFS3, RNF114, MEF2A, PCDHB14, DUSP22, ESRRG, CDK17, SIRT7, ZNF547, ALG3, PPCS, CIRBP, FAM228B, OAF, SIRT3,
CDCP2, ATF6, SLC2A4, IDE, ZNF235, SERTAD3, SLC39A3, NDUFB3, IPO11, NDUFA10, CST9, NDEL1, HOXB13, RFX7, TFDP2, TBL2, SMIM14, PLXNB1, ZNF592, PAOX, ZNF680, RBP5, ZWINT, EMC9, ORC5,
UPF2, VDAC3, FANCC, ZNF10, B4GALT3, TMA16, GMEB2, C5AR1, NPAS3, OVOL1, PROS1, SIX4, CFAP52, EPB41L1, LPXN, DUSP16, DDX60, MAP4, DSC2, ANKS1A, STUM, PPP2CB, ZFPM2, ADAM23, MPDU1,
OARD1, CDC37L1, PSMD3, METTL9, ASTN1, EFTUD2, MAGEA1, DGKH, ATP6V0D2, MFSD2A, POLR2E, PCGF1, PLAT, EIF4E, INO80B, USP33, SLC17A7, MSMP, WDR73, UBA3, GXYLT1, COMMD4, TRAF7, ATP7B, BTBD2,
TCP11, ZNF20, SSBP2, DPYSL2, SH2B3, TBC1D10B, COA8, TNRC6C, CDCA3, LPL, CACNA2D4, LRRD1, FRS2, PCMTD1, PRKRIP1, CYC1, RPL26, GSX2, KLHL18, SNRPB2, KANSL2, SETDB1, TLE1, SACK1H, ARMC1,
EBF1, PIGBOS1, ADM, CHRD, GLT8D2, LRFN2, HMOX2, PDXDC1, BTG2, TNFRSF14, MRPL20, NTF3, POLR2C, SNX27, ZNF44, ENSA, KAT6A, NHS, BUB1B, LIAT1, DBF4, CCDC80, GALE, MREG, FBLL1,
CUEDC1, SH3GL1, CACNA2D2, C2orf81, PTP4A2, PPP1R15B, PRKAB1, PSMD6, PSMA1, DNAAF19, MRPL55, PURA, PPP2R1A, PRAG1, RAD51D, BORCS7, PNRC2, SPTLC1, SPEG, ITPRID2, C14orf93, NCAM2, FAM193B, DBF4B, PITX3,
FBN2, ARHGAP5, PLEKHO1, TMEM187, FBXL6, MIEN1, VWDE, GPRC5C, TRIM14, DNM1, TMX3, HSD11B1L, MEIS1, DFFA, CCT2, ATP5MK, PDE10A, DENND1C, PYGB, PNPLA7, C1orf167, ZNF557, SFPQ, MRPL4, PRDX5,
IFT56, USO1, ZNF33A, TMEM223, PI4KB, CYB5B, CXCR4, SERPINA1, DSCAML1, TRIM24, ETV6, THG1L, SYNE1, FZD2, CHRAC1, RIBC1, CAMK2B, ZNF721, GRIK1, CLTC, SPEF2, TIGD1, RBM23, MYH6, FGF7,
GCLM, CLK4, GALNT7, BIN3, METTL18, ADAM15, C8G, TXNRD1, ZBED5, MPHOSPH9, SALL2, CLSTN1, DDX52, MEPCE, ING1, PPM1D, LRIF1, GLOD4, RPL22, MAP3K8, EARS2, VPS8, TIPE2, MIS18BP1, ANG,
AP2A2, FAM13B, CARHSP1, TRIP11, FSD1, ITGAE, PPFIBP2, ATM, VPS11, BCAR3, MFN2, RMND5B, BLOC1S5-TXNDC5, CUL3, RAD51, FUT9, CCDC71L, SEC62, ERGIC3, STUB1, RPS9, RMI1, TBC1D23, CYP2E1, PSPH,
CREB3, PITPNC1, ASCC1, GID4, GCLC, GTF2B, CCDC77, SLIT3, SLC30A5, ALPP, FBXO5, SNX12, ABHD14A-ACY1, HYAL2, SESN2, FAM43A, CD68, ZNF562, LRRTM2, KDM2A, STX8, MED26, PPIA, SUDS3, WDR41,
SNRPA1, USP40, SMG7, WDR82, L3MBTL3, LSM8, ARFIP1, ZNF764, C3orf38, TXN2, IFT70A, DHX35, MED16, PAPSS1, ACHE, RNF103, GORAB, AP3S2, TREH, ADAT2, OTUB1, BRINP3, MARVELD2, SLC12A9, NFX1,
IGFL4, TTC39A, WDR20, RIT1, RECQL4, TTLL1, AGPAT3, STK25, RPIA, SPATS2, ANAPC15, KCNT1, SAP30, CAB39L, CKLF, UIMC1, TMSB10, GLUL, RPL35A, U2SURP, PARP9, BMF, G6PD, ANKHD1, BCL2L11,
SYT7, ZBTB8A, GPSM1, TMEM135, FAM13A, TUT4, RPL7, KRT80, LSG1, ACAD9, FUT8, ESYT2, ODR4, SMARCAL1, ADAR, SMIM20, ANKRD40, RNF44, NIPBL, PIM1, TOMM7, ATP2A3, KIAA0232, VTA1, CFAP144,
BMAL1, CXXC5, POLR2B, B3GNT3, RNF40, MTNAP1, MYL6, SULT4A1, ZFAND3, PPP4C, DYRK3, PEX3, TEF, PIKFYVE, TRERF1, UBA52, EGR1, GSPT1, ARPC3, UPF1, AAMDC, DDX1, MFGE8, POMGNT1, BTAF1,
B4GALT7, SLC7A1, ANLN, TMEM256, ACSM1, WASHC5, RAB5B, NRTN, ARIH1, GPRASP3, TPP2, EPS8, EEF1D, CIMIP2C, MDM4, APOLD1, METRN, GPAA1, INHBA, LRRC37B, SMIM26, SLC39A1, DPYSL3, RPL37A, BTBD19,
CCNT1, CNOT6, PTPDC1, ZNF692, ACLY, TTL, IMMP2L, ATP4A, CC2D1A, TK2, LAMC2, WSCD1, NHP2, MARCKS, POP5, EIF6, BACH1, UBE4A, CYB5D1, RTF1, ATPAF1, NBEAL2, SLK, MDM2, HOXA6,
SEC11A, OMA1, SCAMP2, ZBTB40, ZDHHC3, HNRNPH1, ADD3, YWHAB, ASIC1, MAF, CFLAR, TLCD4, NES, GAL3ST3, AIFM2, TRMT44, ATAD1, ABCA2, GABARAPL1, PODNL1, RNF14, XYLB, MRPS24, EIF2B1, MYO3A,
TMED2, SF3B4, GPR176, ZNF649, ENO1, AMFR, LRPPRC, HMOX1, KCP, EPN3, CFAP20, MSANTD3, RHOF, KBTBD3, CHN2, TOMM34, NEMF, ZNF214, RNF139, RFX3, LPCAT4, SDE2, CLP1, TUBGCP3, ADGRB2,
NOL12, HEATR1, HTR3E, ZKSCAN5, CARMIL3, SGK3, ZC3H7A, GALNT10, MTAP, IFT46, HAUS6, MXRA7, RPS18, NAT10, C6orf136, TRIM16L, TPGS1, KRT10, SLC44A1, TRAPPC8, RGS2, KDM5B, RGS5, SETBP1, PANX1,
AK8, RANBP6, ABR, ECHDC2, PIERCE1, BBS4, CAT, GPSM2, GARS1, PPP2R5C, NTNG1, PTPRH, FBRSL1, SMC3, OVCA2, FAM20B, CDK5RAP2, IRF2, SLC25A23, STEAP2, RPS21, LRRC20, CALB2, YTHDF2, MPP3,
PLGRKT, SIL1, CD58, TTC7A, TRMU, PRP4K, IL24, SIPA1L3, FBXL15, CSAD, POLR3D, PIK3R2, DERA, DCHS1, FAT3, CREB1, USP3, MRPL14, DIS3L2, NDUFAF4, GINS4, CHDH, ANKEF1, RUBCN, LIPT1,
ACADM, SERPINB6, THBS4, SMTN, AKR1A1, TCHP, ZBTB4, NEFH, DHX30, CALM1, CIBAR2, PTPRA, SLC6A1, NOP9, SLC25A6, GABRE, ABT1, B2M, QSER1, CXCL12, ANXA11, ANKRD42, HES4, FMNL2, DDRGK1,
SURF2, MAP7, PDS5B, AXL, AQP5, COX15, OLIG1, GALNT8, CDK5RAP3, DNAJC6, AP4B1, HGS, SEPTIN11, ATF1, NUTF2, CENPN, RHEX, CFL1, RTN4RL1, TARBP2, FUZ, SKI, GIT1, BRWD1, PDIA4,
HDAC2, POU3F2, PDZD7, CUEDC2, CAPS, SCAMP1, TPD52, FZD8, MTHFS, TRDMT1, CDK4, UBP1, PRKCH, BTN3A1, PKD2L2, FGF9, SPTBN4, HIGD2B, RBMXL1, PGP, GAREM1, SIX2, FOXL1, TSC22D2, FAM120B,
THRB, CYP46A1, ID3, PAAT, PLEKHA4, RAD51AP2, L2HGDH, TRAPPC6B, TMSB4X, SGCE, PRADC1, KDF1, PCDHGB1, IMPDH2, SEC61A1, ARHGEF40, HECTD2, CARD8, PAM, RABEP1, HPN, ESPL1, FAAP20, ANKLE2, SYT2,
LAMTOR2, CLIC1, DGLUCY, REXO2, ULBP1, EFEMP1, PEX10, TCEA3, TEAD1, CYP2R1, SLC23A2, ACADVL, RPS19BP1, KIF20B, IFI16, STIP1, TRIM66, PCDHB7, ZDHHC5, NAGA, FAM131A, ZZEF1, VEGFA, ERI2, FLRT2,
TNNT2, RIPOR1, VGLL3, NXPH4, FLT3LG, IQGAP2, MAP3K7, GHR, PLXNB2, VPS26B, INAVA, CCDC85C, OLFML3, ABITRAM, C2orf15, CENPK, WFDC3, SEMA3F, B4GALT6, OCLN, FRAT1, RPGRIP1L, MGAT1, SCOC, LRRC47,
ZNF714, KRT5, MGP, ARHGEF2, POR, GNB5, SH3BGRL2, PANK4, INPP5E, DUS2, CDKL1, MAN1A2, ECPAS, SMIM15, PRUNE1, TSACC, RPL14, GFPT2, SUPT7L, MRPS33, SMIM13, MARCHF5, RGS9, USP25, USF1,
EXTL2, PSMB1, ZGPAT, SMARCD1, IRX4, KRTCAP2, TTC32, ZNF444, INSIG2, PCSK2, MROH8, TTC33, AFAP1L1, RAG1, HPS5, CDK6, MRPL34, PGS1, KREMEN2, TDG, KIAA1671, PEX6, CTPS1, GOLT1B, CCL26,
CENPF, RPAP1, TBCD, TINAG, LRRC42, DCLRE1C, S100PBP, TAOK2, CCDC117, NNMT, CMKLR2, ULBP3, CHIT1, SWT1, STARD8, PLEKHM1, S1PR5, NDP, RAB21, YWHAH, R3HCC1L, D2HGDH, RMDN3, VCL, ARHGEF3,
EMB, CCDC163, FOS, ATF7-NPFF, MIGA2, EPHA3, PES1, MAB21L4, PTEN, FAM168A, NUP214, LCORL, MRRF, GNB2, UBXN1, APBA2, TGFBR3L, UTP15, NAT1, FAIM, ZNF45, ITGA3, ZNF623, PARP1, FANCD2,
NKAP, CDKL5, SORBS1, CCDC175, EXOC2, NOL10, FBXL3, FLII, ITGAL, SLC60A2, CIAO1, RPP25L, VSNL1, C21orf91, PLPP1, NHSL1, TMEM120A, MTFR2, MARK1, LGMN, NEK11, KAZALD1, KPNA6, FAM222A, NRN1L,
PRRT1, SLC22A11, PSME3IP1, BCL2L2, LSM6, HMGN1, PFN1, NOL11, SPATA24, DOCK11, OBSCN-AS1, AP1G2, HOXD8, ETAA1, VAV2, MTG2, PREB, EHBP1L1, TCP11L1, SHPRH, PCBD2, ATXN3, TBCCD1, EVPL, POM121,
ZNF460, SLC16A2, COQ9, BEND6, ZNF703, PALS1, AKR1B10, EIF4E3, COL4A6, PLCXD1, BLTP3A, GDF5, PNN, SNTA1, ASB9, MVB12A, METTL23, ZNF664, ZNHIT3, MCAT, MRPS18B, P3H3, CCDC196, LIN7B, NSA2,
BICRA, PRKCSH, SMS, DIAPH1, PPFIA2, PDE1C, ZNF704, CHD8, IER5L, TTC21A, CFAP57, CSMD1, FMNL3, RGPD8, IGFL1, RIMS1, ZNF462, PHF10, ATP13A4, PIGB, KCNB1, ZNF335, RPS16, SART1, FGD6,
PDGFA, PFDN2, CFAP20DC, CUL4A, ATG16L1, RBMX, CEACAM21, RFX1, PAAF1, UBE2G2, HELB, CENATAC, POLI, PCYOX1, MAT2A, SLC25A32, TRIM3, TSSK6, SNTB1, MAP3K21, SAR1A, H2BC26, CCDC30, APBA3, KIF17,
CA13, SRP68, ZFP69B, FANCA, CERCAM, CES2, SPATA20, LMNB2, CATSPERG, LRMDA, ERICH5, ALOX12B, ZNF395, TCAIM, TSTD3P, ZNF441, DUSP18, TMED8, SEMA4C, GPR88, HR, MRPL44, GNL2, ZSWIM6, MRM3,
LDAF1, SPPL3, DDX60L, MRPL18, LTBP4, RNF19A, SPACDR, NBPF11, STEAP1, ABCD3, STT3B, SDC2, FAM234A, XPNPEP1, NPTN, THAP9, VPS33B, STX3, PARS2, TANK, SPATA31E1, TUBB4B, DHX40, PRR14L, PIGW,
MATN1, CDKN2C, PDE4C, ELOVL1, ALG12, MTCH1, FOXH1, SMARCC2, TOGARAM1, MRPS15, SLC48A1, LCN15, ALDH3A2, CCDC33, NHLRC3, UBE2F-SCLY, DNASE1L1, RNF32, ZNF354A, AHDC1, PDE12, RUNX1T1, KIDINS220, TRBV20-1, CHRM3,
GOLM1, NECAB2, EIF3M, LIN7C, AK5, TMEM208, CLEC16A, TACC3, POPDC2, ADGRA3, VPS16, DSCAM, RPL32, DNMT3B, ACSS1, MICOS10, PLXND1, ZNF710, SEC22B, VPS41, WDR26, CHMP4B, VPS25, TSPAN17, SLC22A23,
N4BP3, HLA-DMA, PCSK1N, TSPAN14, NOL9, SLA, KCNN2, HIPK2, CORO1C, E2F8, ZNF860, CREG1, ITLN2, ABHD17B, PDAP1, PDK3, LCOR, MTARC2, MAP3K5, ACBD4, RASAL2, DEXI, COL27A1, CDC42BPA, TM2D2,
STAU1, ARHGAP22, UBE2Z, PCNA, BRICD5, ZSWIM1, POLR1H, FAM81A, UBA1, PRDX2, MANSC1, RAD9B, ZNF768, GALNT11, YARS1, TPR, KCNQ2, TRMT2A, CFAP119, TANGO2, ANXA6, SETD4, PHB1, VPS13D, TEX38,
PEX11A, CIMAP1C, TRBV30, DIXDC1, PLEKHM3, MCIDAS, SULT1A1, USP39, RRP9, TMEM266, HABP4, TBC1D12, LRCH1, TRIM55, CSK, HSPB2-C11orf52, PLAGL2, ZSWIM7, RNMT, ZNF148, FPGS, LAMP2, DHX57, CREB3L4, KLC1,
EEA1, MEF2C, ELAC2, RNH1, MAP2K7, DZIP3, R3HDM2, FASTKD5, GTPBP1, LRRIQ1, COG7, NPAS1, SEPHS1, TARDBP, RALGAPB, ZNF605, LNP1, ST3GAL3, NIF3L1, TTC8, RBM47, LONRF3, KLK11, SGMS1, PTPN4,
WASHC2C, DNLZ, ADSS1, CLDN16, RNF113A, CRBN, DHRS7B, SP8, CP, SKAP2, LMNTD1, SLC35A3, ATXN7L1, NADSYN1, GINS1, MEAF6, EXOSC6, BTD, CUL5, ZNF286A, PWWP2A, FOSL2, CCDC191, GAR1, SOX5,
SLC6A15, WDR3, MEIS2, CDS2, TNFAIP3, ACVR2A, DDI2, PYGM, NPHP3, SLMAP, PLEKHA1, TAS1R1, TCERG1, ZNF439, ASDURF, ZSCAN5A, PPT2, CPD, TGM2, TAB2, CHST2, EID1, NEURL4, CTDSP2, DBP,
SDHA, PROSER1, ESS2, MCTP1, CFAP68, TRABD2A, FBXO31, MRPS35, LTB4R2, GSK3B, ATAD2, ZNF581, MPC2, THNSL1, RGS17, PSIP1, KCNJ5, FAM117A, CNTRL, ZNF286B, RAB7A, ELFN1, TM9SF4, TIMP4, ZDHHC23,
SPATS2L, SCARF1, FBXL19, PPP1R15A, STRIP1, MTHFSD, UGCG, UGGT1, MSH5, PRPF38B, LIN52, ATXN7L3, MTMR8, EMC4, FAS, VPS35, PSMD2, SLC27A4, ZNF250, PIK3R5, MANEAL, OTUD5, ZBED4, EME1, CECR2,
NBL1, RAB4A, ADPRHL1, CTNNA2, BZW2, PITX1, CSRNP2, DBNDD1, CATSPER1, GSS, CEP192, BCCIP, CPEB3, PPM1L, PCM1, NICN1, FBLN2, YIPF3, SLC5A3, DAPK3, TMEM229B, TROAP, C2CD3, SLC9A5, SLC35E2A,
TGFBI, DNAAF4, TGIF1, C5orf24, LGI1, ST6GALNAC2, BRD3OS, DYNC1LI2, CEP70, SP1, CD86, BCKDK, IDH1, UQCRC1, CDC34, MOGS, DISP3, RGS6, TIAM2, ZNF682, TTC38, COX6B1, CDH1, TUBB3, PTPN2,
TPP1, DDX31, BTF3L4, BTBD9, COX16, ADAMTS15, GARNL3, FRG1, NOL3, RNF138, UBE2J2, AKIRIN2, AHNAK, QSOX1, CLTB, INKA1, NECAB3, TXLNB, DMXL1, CCDC125, LPAR5, KLHL2, MON1B, RBBP5, RALBP1,
EPOR, LIX1L, ARHGAP11A, MATN4, SHH, SLC4A5, QSOX2, DCAF15, RICTOR, TMBIM1, SMARCD2, TRUB2, TOM1, USP53, BRF1, MAPK7, ACAP3, ASPH, E2F5, IKZF5, TPT1, S100B, OSTC, UBR5, PTRH2,
KCTD14, KDM1A, CYBRD1, DHX16, ATRAID, AUH, CUTA, GNB1L, VWA7, SAMTOR, EPHA5, FOXO3, PMM2, EEF1AKMT4-ECE2, ARMCX2, NR3C2, NKX3-1, ZCCHC7, IQUB, CTSA, IQGAP3, WDFY1, NPLOC4, PLAA, PFN4,
PPP2R2B, RREB1, IRF2BP2, CFAP263, CUL9, COPB1, MRS2, HYI, ARHGEF10, CDHR5, YIPF6, ETS2, SV2C, SZRD1, SLC1A4, LRP11, BDH2, NFU1, EML6, PPP1R10, ROR1, LRRC4B, TNFRSF1B, MSRB3, FBXO41,
GSTO1, EFCAB7, LETM1, POGK, YTHDF3, GNA13, MRC2, NOL8, CLEC2D, GADD45A, SMARCD3, WDHD1, ISX, PPHLN1, ATP5PB, MRPL10, CASTOR3P, ACAT2, SLC38A2, TRIOBP, TRPM4, LFNG, PSMA5, DKKL1, TAF11,
DUSP15, WRAP73, TCF4, PIP4K2B, XTBD1, DUSP4, NPAS2, URB2, UBXN10, FZR1, NAV2, RAPGEF6, IRF3, MFSD1, TTBK1, KANK1, OAZ2, LAMTOR3, KCNH7, UBL7, ALG6, AGTPBP1, RABEP2, CHRM5, IL2RB,
POM121L2, SSX2IP, FOXM1, ZNF622, TIMM8A, KHDC1, TMBIM6, ATG5, TAF9, PPP5C, CYB5D2, LIMS1, GCSH, RASGEF1C, STK24, HNRNPK, ATP1B3, KLHL8, ZNF569, POLR1E, RNPEP, TPSG1, TRPS1, AMOTL1, PBLD,
GABRB3, LRRC10B, ABAT, RPS6KC1, INSL6, PIGH, WNT10B, JARID2, PTGFRN, EMC6, HOOK2, RAB11B, BDP1, TSPAN3, USP36, CEP20, MYL11, RAB3IP, NEMP2, AMER3, TJP3, TNFRSF10C, ZC3H10, TRPV3, TCP11L2,
ITM2C, SRGAP1, EIF2S1, PRIM1, H4C1, ZNF688, MSX1, AKR1C3, C17orf75, DYRK1B, DTL, ACBD3, B9D1, FUBP1, SIRT1, CHGB, KCNK12, SCG5, FBXL9P, COMMD1, BTK, LGI4, C1orf94, SLC37A3, SLC35E2B,
MTR, ABHD10, SLC52A2, C12orf43, LEPROT, SND1, AASS, TRIO, CBX8, RBM26, CDKL4, EFNA4, SEC23IP, XPO5, GPAT4, GPATCH3, RDM1, MBTPS1, CAPNS1, C1orf56, ZNF318, PARK7, CIB4, MED17, NLRP14,
STIMATE-MUSTN1, FAM76B, GABRA2, ZSCAN30, ABRAXAS2, ZFYVE16, CPSF2, NFXL1, H2BC17, MT-ND1, ST8SIA5, GAS1, IGDCC4, ZMAT2, ZBTB41, DAAM1, HGH1, LGALS8, DHX29, PJA2, C20orf144, PDSS2, KCTD9, SLC1A5, IQSEC1,
PHACTR3, HARS1, INHA, NR1D1, PEX13, POU2AF1, NVL, GATAD1, TSC2, ZNF700, FBXO10, KAT2B, MYO7B, SLCO2B1, TOB1, LNX1, DOHH, YAP1, GSDMA, MRPL16, NUDT9, SEC61A2, COMMD2, FANCM, ANKIB1,
CCDC88C, TM2D1, MARK4, SELENOT, LRRC4C, HOXB5, PLA2G2E, TUBA4B, IGSF3, FNTA, LSR, PPFIA1, SMUG1, BAG3, SGK2, EFCAB5, EXOSC8, ZKSCAN8, TADA1, RBM17, MKI67, ADNP, MPG, EIF2AK3, CAMSAP1,
TMT1A, OTUD7A, GRK2, ZNF554, PPP1CA, ZNFX1, INO80C, ERLIN1, DDIT4, ARMC2, ROR2, CCNG2, CRTC2, INTS15, DENND2C, SRGAP3, IGFBP3, KBTBD4, DBN1, ARF1, CLN3, FHL3, NUDC, SDSL, PNKP,
ZNF668, TBX3, PLEKHG2, RAB3IL1, FFAR4, CEP78, SHLD1, DGAT1, AQP7, DHPS, BOC, RBKS, MARCHF6, FRAS1, CENPO, SLX4IP, VCPKMT, RSBN1, S100A14, NLN, TOR1B, FUT1, ZSCAN21, CDC37, MTX3,
DMAC2L, LONRF1, BPGM, CSH2, KIAA0040, VWA3B, PMP22, BEGAIN, STMN4, GUSB, MED8, RAB11FIP5, ZCCHC2, SLC39A14, IDH3B, H2BC9, PXT1, DNAJC21, MAPK10, MRPL22, SLC25A28, ZNF225, CFAP54, DTX3L, EVA1B,
BLTP1, GH2, ZC3H15, BRIP1, PRKAB2, POGLUT3, RPRD1A, DCC, RBIS, ANKRD63, ARHGEF25, EIF1B, RND2, PSMF1, ZNF19, CHCHD10, CARNS1, DENND4B, LNPEP, PIP4P2, MRPS34, ABCA4, CDK8, SLC26A2, C1QTNF12,
PCIF1, SDK2, CDK12, SCMH1, CREB5, DMAC2, PYROXD2, HEPH, CLCN6, SAMD15, MORN5, SALL1, SPAG8, CFAP74, AQR, MAST3, MAGI2, FBF1, GABARAP, JAZF1, PNRC1, ACADL, ZNF576, ATG12, UBAP1,
KLHL22, GAPDH, IREB2, CDH10, KAT5, SEC31A, ZNF639, TNFSF9, IMPDH1, MFNG, CD164, ABCC5, ZNF165, MRPL15, USP13, SNX19, ITGB1, SLC35E4, MYDGF, OSER1, ATAD5, SDC1, CARF, NCOR1, OTUD1,
IL1RN, HIRA, SEPTIN7, AMPD3, IRGQ, GPAT3, HAX1, SDC3, BRF2, TRAV18, TRIM38, KCNJ5-AS1, SFT2D2, PHACTR4, SPTBN1, RFC2, RPS14, GLRX2, TPM1, RNF145, PHRF1, ANKRD17, MMADHC, AAR2, PRELID3B,
NR3C1, LRATD1, MINDY2, ANKRD36C, ATF3, ARF3, EFNA1, S100A9, IL18R1, IVNS1ABP, TMEM165, CAPN3, CH25H, AGO2, PRSS16, TMED1, PPM1A, NAPSA, DIMT1, SACM1L, MOXD1, CNBP, PSD2, ZNF181, ZNF511,
PTRH1, SNX25, RPL38, OIP5, UST, CCDC88A, DGKQ, THRAP3, SMURF2, E2F3, H1-10, PLA2R1, LAMTOR5, TIMM10, CNOT9, CFDP1, SLC24A3, MYO18B, GIPC1, HADHA, CEP41, DSE, BORCS8, OTUD7B, CERT1,
ATXN2, USP34, RSPH4A, BOLA1, TRIM36, CHTOP, ABCC3, FOXD1, UBAC2, NR2F1, PHB2, RTN4RL2, NTSR1, EOLA1, ATF6B, KNOP1, SPAST, GLRX3, CFAP276, SERAC1, MDP1, TLN1, WDR4, SPOCK3, MAPT,
TRIQK, NEMP1, SLC35G1, WWP2, UBXN7, JRKL, WDR31, TLCD4-RWDD3, SAR1B, HSD17B11, KCNK3, CSNK1A1, CBR3, HOXA1, STXBP4, PSMC5, ANKRD31, CTDSPL2, MEX3B, MLLT1, NR2E3, TRAPPC14, GEN1, ZBTB25, DNAJC25,
ELL, SYDE2, HSP90AA1, MTPN, ACVR2B, TSC22D3, PLCXD2, TRAV8-2, RPS11, CEP350, NUPR1, ADGRG2, SLC14A2, POLR1D, BICD2, IRS1, MEN1, MCF2L2, GNA11, KRABD2, HOXC6, URGCP, SRPK1, USP31, PNMA1,
TPM3, ZNF200, ZFAT, JPT2, THNSL2, ADCY3, SAXO2, UPF3A, GRINA, CIMIP5, MIS12, HPS4, DRC12, CCDC69, CEMIP2, MARS2, ZNF117, NECAB1, AAGAB, AP3B1, PDCD2, SON, CAMTA2, DDX59, TMEM62,
TMEM203, SHC4, PLPP4, ADCK1, EFR3B, DTNB, APBB2, MRPS27, MTPAP, PIGU, MCRS1, SRP54, SMAD6, PLEKHG6, NR2C2, TMEM245, CTDNEP1, PSEN2, LRRC75B, TTLL9, PHIP, ABCF2, MBOAT7, PLS1, SENP5,
KIFC3, RNFT2, RECQL, VPS45, PHETA1, SNAPC2, SHTN1, ATG101, WRNIP1, TAF9B, AP1B1, CNOT4, COPS2, SF3B1, ALS2, ARHGEF9, EPHB4, AKR7A2, ADAM9, FNIP2, FBXW5, PRXL2C, SMC1B, ATG16L2, DHRS11,
MYPOP, LTBP2, OAS1, PLD2, TXNL4A, EIF1, MLLT10, MCM9, MICOS10-NBL1, OSGEPL1, TM4SF4, PARPBP, UBQLN4, ZNF92, ZBED8, MRPL30, COL12A1, ATXN1, STYXL1, FBXW9, RPUSD1, UFSP2, LMF1, VAX2, PHAF1,
ABCB9, TTC21B, ESCO2, CSNK1G2, CCDC90B, RCCD1, SAMD4A, MTERF4, RASA1, PHYH, CRISPLD1, CTNND2, CTCF, ZMYND19, RNF34, COPS3, SCAND3, URM1, CISD2, TSEN15, CDC42EP1, EBAG9, LKAAEAR1, NIPSNAP1, SRSF9,
EPHB3, BAHD1, TNFRSF10D, B4GALNT1, EIF5A, PIAS2, KLB, C5orf15, ZNF205, TMEM125, ESR2, SPIN2B, STOX1, DENND5B, CHFR, GRB7, PTPN7, NUAK2, TOP3A, ABCG1, SCYL2, LOXL2, CRIPT, GTF2H1, TP53INP2,
TADA2B, NCBP2AS2, ZC3H14, AMZ2, LYRM2, LRP8, NNT, DUS1L, QRFPR, PLEKHF2, SATB2, WNT7A, HOXB8, NOTCH3, PGRMC2, PTCD2, ARNT2, CD2BP2, PLEC, HPSE2, ZNF782, MTFMT, TTC19, EIF3D, PRKDC,
SLC25A10, PEX5L, QRICH1, CSTF2, STEEP1, MCOLN3, KIAA1328, MT2A, BRAT1, PEX14, RANBP9, PNCK, RAB9A, THBS3, CT62, MACROD1, DLG5, EIF4A1, HHAT, NAA80, TRIM52, HSPA1B, SNRNP70, SLC13A5, BFSP2,
CALM3, RPL29, JMJD1C, IDH3A, CFP, COMMD3, SERPINH1, BCL9L, INSYN2B, SLC25A25, CSRP1, MYCBP, NBEA, KCNB2, ATP23, DMRT2, PTPN21, NCKAP5, PHF3, ATXN1L, FGF18, QTRT2, KAT14, IL19, FSD1L,
PHF14, NLGN1, SMAD5, NKIRAS1, GMIP, CELF3, FOLR1, LONP2, KCTD4, ANXA9, RSRC2, RBM19, ENPP3, SHF, THBS1, KCTD20, COPS4, COA5, GPAM, ESAM, ADISSP, BPNT2, LIMA1, CCM2, COPA,
GPR162, PEAK1, NDUFC1, NUSAP1, TMEM259, USPL1, CLU, STARD4, PAQR3, PIANP, ZNF143, TRPM8, LINC03041, BICD1, ALDH3B1, UCK1, AZIN1, DERL1, SMG1, ZWILCH, ZFAND5, C15orf40, FAM131B, FOXP4, ZNF142,
HDAC10, LRRC17, ITPKB, GPNMB, BLTP2, DPF1, USP44, STARD3, IQCC, HARS2, ZNF268, CDC23, STIM2, ZNF839, NFATC4, NLRP1, MBIP, JAM3, KIFAP3, GAB1, ZMYM3, RIPK1, LIG1, ABHD6, B3GLCT,
RBM15, B4GAT1, TMEM258, STIL, SNCA, DCAF8, CNP, URI1, ZNF808, RPL23A, SLC39A5, BRPF1, RPL28, GIT2, CELSR3, ANO3, KIAA0825, GORASP1, IL6R, CFAP298, SEMA3A, KDM3A, CARM1, HASPIN, USP22,
ABHD17A, CLPB, TMEM254, PRM3, DPP4, KLHL9, MAP3K20, PIP5K1A, CSNK1G3, PICK1, SLC37A2, ARPC1A, ANGPTL4, MRPL12, RBBP8, PUM3, DDX47, TFAP2A, COX14, HDX, C2CD5, PGM5, NOC4L, HOXB9, GGT1,
KRT18, SLC11A2, RTN4IP1, STX1B, TTPAL, PARP6, TMEM183A, YME1L1, CASC3, GALNT12, BBIP1, ATP2C1, STX12, SMAD1, FAM53C, EGLN3, PRR5L, ASTE1, MAPK13, PQBP1, USP32, PLEKHA8, KCNQ3, PUF60, ATOSA,
IFI30, SLC1A6, PTP4A1, NKAIN4, SURF4, MECOM, RHOBTB2, MYRF, KIAA0930, SPIDR, HOMER2, ZNF674, TENM4, METTL13, PSMC4, IRX5, PSMD10, LRRC71, SMPD1, BKGD, CSMD3, GABBR1, SLC22A16, TMEM95, CCDC150,
SPTSSB, GNG2, LUM, C18orf21, TOR4A, TNRC18, PEX39, TMEM14B, PDZD2, ASH2L, PPIC, ZNF878, AASDH, AGGF1, TNFRSF8, SYN3, CPSF3, MROH6, PFKM, MICU2, PPA2, GTPBP3, MMRN1, SMARCAD1, DLG1,
PTPN9, NEXMIF, ACD, HECA, KTI12, SOS1, UBXN6, GTPBP10, RTCB, MGAT5, DDX41, LMO3, PSMD9, ABRACL, HSPA1A, ARFGAP1, RINT1, RABEPK, UBE2D2, TRMT61B, ITGA7, IL32, ZNF586, TLL2, BCL9,
EVA1A, TLCD5, OSBP2, SULT2B1, S100A13, EMC10, TRAPPC9, DDX55, TBCB, GFUS, KLC4, FAM20A, TMEM41B, NTNG2, VAPA, TRAPPC12, ANKRD12, ASB7, TMEM131, SPMAP2, LRRC8C, TTLL5, RIC8B, USP43, SPNS1,
DCAF6, KDELR2, IER2, ATP5PD, COPS8, TMEM14C, PTPRD, CHEK1, YKT6, EXD2, TAGLN2, ETV5, EPRS1, MCCC1, PELI1, CCNK, PTGES2, NME1, PHPT1, NSMCE2, EPHX1, FAM3C, MOB4, OXSM, MET,
MAP4K4, TBX1, VIM, FOXP1, AFAP1L2, HNRNPH3, RHOQ, CNIH3, FBXL20, NSL1, WDR37, RPS19, SUPT20H, CRLF1, NACA, ATXN2L, DPY30, CTSC, MMP16, ORC2, SFRP5, MPZL3, YBX2, RHOC, SETD5,
GPHA2, ITGAM, A2ML1, RSRC1, FADD, NGLY1, PABPC1, CNOT1, CLASP2, BACH2, ICE1, WDR47, MNMIP1, SOX7, DGCR6L, DNAJC11, DYNLT4, PLEKHG5, BDKRB2, SNAP47, TXNDC9, FHOD3, KRIT1, SPG11, CRADD,
MCFD2, NTRK1, ADA, CRYZL1, USP21, JTB, HOXD11, CLDND1, TGFA, CTDSP1, SLC33A2, RBM14, SCFD1, FOXJ1, MACROD2, ZNF506, KCNA1, ZBTB3, GPR173, PPP1R9B, PALM, PPARD, BPNT1, PRRG1, REV3L,
PDGFB, CCT3, DENND1B, RANBP2, UGT3A2, PDE4A, BRINP2, ORMDL3, QDPR, RNF19B, TMEM160, CCDC138, CACNB1, PFDN5, INPP4A, ZNF280C, YTHDF1, OSBPL9, RAET1E, MIEF1, ATL2, HTRA1, LRP3, PIAS1, COPS6,
DRAP1, ORC3, SPRED3, SPRY2, ANKRD50, SECISBP2, ILK, NOC3L, ANKRD39, SH3TC1, CHMP1B, KLHL4, RAB10, CENPW, UBE2B, GPR149, SARAF, KLHDC9, TTBK2, FLNA, PRRC1, PDLIM3, RBM48, MRPL58, BUD23,
PIGZ, KRT75, DAB2IP, RNF216, UBTF, MTHFR, NDUFB1, ZNF384, ISLR2, NRL, LMNB1, SSRP1, GUCY2C, NAA15, DPP9, LAMA3, PRPF40A, KHNYN, RCC2, OPA1, PLA2G4C, IGLV6-57, SEC16B, PRPF40B, VPS36,
TOP1, URB1, RBBP4, RYR2, ZNF331, ADGRG6, CNPY4, USP4, RINL, TTC31, HNRNPUL2-BSCL2, DCDC2C, TGIF2-RAB5IF, HNRNPR, CCT6B, DNAAF10, SNAPC5, TMEM230, MADCAM1, CIAPIN1, ORC6, POLR3C, ZDHHC8, RAVER1, BABAM2,
GOLGA5, GK, UQCC5, RNF122, HIBCH, PAFAH1B3, ELOA, PLOD3, MFAP3L, FAM135A, SLC25A12, AIFM1, NTHL1, DNAJB1, PATJ, TNIP1, PTRHD1, PDZD8, PTPRG, ARHGEF4, BCR, C1QTNF6, DNAJC7, PSMB7, KANSL3,
NARS1, PRRT4, CEPT1, C19orf25, ABCB6, PDCL3, YDJC, ANPEP, ARV1, RPL18A, FDPS, FYRD1, TENT5C, TMEM105, ANK3, RAB29, SH3BP4, BAIAP2L1, SHB, FAM187A, EEF1A1, THSD7B, GGCX, INTS13, SPESP1,
FBXO9, PLCD1, STK32B, MRM1, C20orf203, TLDC2, MED11, SH3BP1, ODC1, TM4SF19, DDX5, CD72, CASKIN2, ANAPC13, RBBP7, PYCR2, MIPEP, DERPC, NOP16, IL17RC, LRRK1, DNAJA3, RITA1, IPO4, KLLN,
PDGFC, MCMBP, APMAP, WNT5A, HNRNPA0, CCDC124, WDR45B, APPL2, FANCE, EXOC5, TMEM171, TMEM200A, TSEN34, WDR43, DNHD1, NPL, LRRC3B, MLPH, ZNF429, EPB41L5, ST3GAL5, SGK1, PSRC1, DHDDS, MICOS13,
DNAI4, ASF1A, TSNAX-DISC1, RDH11, TENT5A, TRAPPC4, AIRIM, FBXL12, GOT1, ITSN1, MIS18A, AGAP2, STX18, ORAI3, TRIP10, RHBDD1, SORBS3, FBXO46, TSHZ2, ATRN, PCNT, ELOF1, CRELD1, LMO7, HGFAC,
ZMYM1, PPP3CB, PLA2G4A, GYG1, GEMIN5, MICAL2, WDR53, P4HTM, NEDD4, GABRG3, ZDHHC17, CNGB1, FXR2, RBSN, VARS1, PLCD3, LAMP1, PHLPP1, ASB8, SPICE1, ZNF582, MDGA1, TBX15, APRT, SDK1,
RPS17, LRP12, SFR1, NENF, ACCS, BDH1, HECW2, COX5B, NUDT12, SPRY3, SH2D2A, HIGD2A, AFTPH, ZNF304, GTF3C4, ARL6, CAMSAP2, BATF3, RNF168, PSMD8, RPS6, SERTAD2, AIPL1, NFATC3, ARHGEF11,
MAST2, NRXN2, PRKACA, ERF, SAMD7, RNF207, FRS3, DNAJC4, SLX4, SCARB2, JUP, LZTR1, ERCC3, WDR33, LZTS3, LYSMD3, PHKA2, RAB25, RASSF4, GABRA5, BORCS5, FAM114A1, PLCB1, NDUFV1, MTHFD2,
SH2B2, PACS1, CCNB2, RUSC1, MSL2, SMIM8, SOCS7, ACTG1, TARS1, SLC16A3, TRIM37, KCNH2, TMEM120B, MSH2, SLC8A3, EHBP1, DDHD2, ZFC3H1, GTF2H2C, MAP3K7CL, PREP, MARK2, ADAM17, HOMER1, ACACA,
TNFRSF12A, PRLR, FAM184A, CLOCK, AARS2, HACD3, RILP, PXK, EXOC3L1, CEACAM1, USP11, SYNGAP1, ZNF234, ARMC12, STK11, NCOR2, H2AC11, ZCCHC9, IDI1, BIRC6, ILF2, BCAR1, PLA2G4D, FMC1, LHX6,
EIF4B, FAM43B, NT5C, UBASH3B, DLG4, AP3M2, RPS6KA1, SERPINE1, ST7, ZSCAN2, TRIM22, DCAF13, KCNK5, PHTF1, MLLT3, MGST2, SLC25A53, MTRES1, ACSL3, ASH1L, ZFHX2, FAN1, CST6, ASPSCR1, SBF2,
TGS1, NUDT19, SGPP2, NMRAL1, DSCC1, HYAL3, TMOD3, FCHO2, KYAT1, GUK1, COIL, CBLL1, RNASEL, CARMIL2, SLC8A1, C9orf72, ERN1, SERINC5, PCDH1, MARCHF3, GNE, LDHA, CLDN6, ZNF417, NCBP2L,
CSDE1, BIK, HACL1, LSM5, CENPS-CORT, SLAIN2, ERMARD, PNPLA3, SEC24C, LMO4, RABL6, TUBE1, AFF4, RBCK1, RHNO1, WNT9A, SNX1, ARL4D, CACYBP, TUBA1C, C16orf95, TSNAX, ZNF821, SPAG16, NAA35,
VGLL4, MINPP1, TBC1D22A, MGAT5B, IFT25, ANKZF1, AMDHD1, HYPK, THAP8, MME, YWHAZ, SCG3, ANXA2, MRPL41, ALG2, EIF2AK4, PHF7, SETD1B, AP1G1, GORASP2, SPATA13, DYNC1I2, TNNC2, ALPK2, HUWE1,
PPP1R11, RAMAC, STMND1, GPRC5B, GSTO2, SUMF2, UBE2N, PNO1, TTLL11, RCOR3, GPX8, ALG5, ATP7A, RBMS2, ADGRF2P, CHRM1, BCAS3, NCEH1, NECTIN2, ADK, CASP3, STYX, YWHAQ, PAK6, S100A11,
CHIC2, BIRC7, DR1, PTK7, LONP1, DSTYK, SLC19A1, ITPK1, GJA5, ADSS2, ACO2, OSGIN1, ACADSB, TRAF2, TMEM237, GLI1, BEX1, HNRNPDL, ITK, N4BP2L2, RAB1B, FARSA, LOX, RPS2, EFR3A,
UQCR10, RAD50, ARMCX3, LDLR, RAB20, PAK1, ARHGAP4, CHCHD6, RAB11FIP1, ADSL, C1QBP, ZFP62, TRIM44, RRM1, TTC23L, LIN28A, ISG15, ELF3, HIVEP3, RAC1, AMMECR1L, DTWD2, OGFRL1, OTUD3, KLHL5
